Relations of Homo sapiens CPN2 in curated interaction databases, through Pathway Commons

CPN2 interacts with CPN1 (HPRD) [PMID 14687935]; CUL1 (IntAct/BioGRID) [PMID 21145461]; CUL3 (IntAct/BioGRID) [PMID 21145461]; TRAF6 (BioGRID) [PMID 27507811].
CPN2 is in a complex with CPN1 (CORUM) [PMID 6750606].